CROLIBULIN
Homo sapiens, DGIdb

Targets (15):
- TUBA1A (tubulin alpha 1a): inhibitor; ChEMBL
- TUBA1B (tubulin alpha 1b): inhibitor; ChEMBL
- TUBA1C (tubulin alpha 1c): inhibitor; ChEMBL
- TUBA3C (tubulin alpha 3c): inhibitor; ChEMBL
- TUBA3E (tubulin alpha 3e): inhibitor; ChEMBL
- TUBA4A (tubulin alpha 4a): inhibitor; ChEMBL
- TUBB (tubulin beta class I): inhibitor; ChEMBL
- TUBB1 (tubulin beta 1 class VI): inhibitor; ChEMBL
- TUBB2A (tubulin beta 2A class IIa): inhibitor; ChEMBL
- TUBB2B (tubulin beta 2B class IIb): inhibitor; ChEMBL
- TUBB3 (tubulin beta 3 class III): inhibitor; ChEMBL
- TUBB4A (tubulin beta 4A class IVa): inhibitor; ChEMBL
- TUBB4B (tubulin beta 4B class IVb): inhibitor; ChEMBL
- TUBB6 (tubulin beta 6 class V): inhibitor; ChEMBL
- TUBB8 (tubulin beta 8 class VIII): inhibitor; ChEMBL
